Organism: Rattus norvegicus
Source: Gene Ontology annotations
Aspect: biological process
Evidence codes: ISO sequence orthology

Genes annotated directly (1):
- Phox2b (paired-like homeobox 2b): involved in, ISO

GO term: retrotrapezoid nucleus neuron differentiation
The process in which a relatively unspecialized cell acquires specialized features of a neuron whose cell body resides in the retrotrapezoid nucleus.
Identifier: GO:0061452
Parent terms: is a central nervous system neuron differentiation; part of retrotrapezoid nucleus development
